Organism: Homo sapiens
Source: Gene Ontology annotations
Aspect: biological process
Evidence codes: IBA biological aspect of ancestor

Genes annotated directly (1):
- GGH (gamma-glutamyl hydrolase): involved in, IBA

Further genes annotated to more specific terms (1):
FPGS

GO term: tetrahydrofolylpolyglutamate metabolic process
The chemical reactions and pathways involving tetrahydrofolylpolyglutamate, a folate derivative comprising tetrahydrofolate attached to a chain of glutamate residues.
Identifier: GO:0046900
Synonyms: tetrahydrofolyl-[Glu](n) metabolic process; tetrahydrofolyl-[Glu](n) metabolism; tetrahydrofolylpolyglutamate metabolism
Parent terms: is a folic acid-containing compound metabolic process
Child terms with annotated genes: tetrahydrofolylpolyglutamate biosynthetic process (1)
